Organism: Homo sapiens
Source: DGIdb

Targets (4):
- CTSD (cathepsin D): inhibitor; GuideToPharmacology
- CTSE (cathepsin E): inhibitor; GuideToPharmacology
- PGA5 (pepsinogen A5): inhibitor; GuideToPharmacology
- PGC (progastricsin): inhibitor; GuideToPharmacology

Compound: COMPOUND 3 [PMID: 8410973]
